# TG(18:1(11Z)/18:3(9Z,12Z,15Z)/22:2(13Z,16Z))

Organism: Homo sapiens
Source: Harmonizome dataset HMDB Metabolites of Enzymes
Set type: metabolite
Association: protein-metabolite associations by manual literature curation
Measurement: association by literature curation

Genes (34):
- APOA1 (apolipoprotein A1)
- APOA4 (apolipoprotein A4)
- APOA5 (apolipoprotein A5)
- APOB (apolipoprotein B)
- APOC3 (apolipoprotein C3)
- APOE (apolipoprotein E)
- CD36 (CD36 molecule (CD36 blood group))
- CEL (carboxyl ester lipase)
- CES1 (carboxylesterase 1)
- CETP (cholesteryl ester transfer protein)
- CPT1A (carnitine palmitoyltransferase 1A)
- CPT1B (carnitine palmitoyltransferase 1B)
- CPT2 (carnitine palmitoyltransferase 2)
- DGAT1 (diacylglycerol O-acyltransferase 1)
- DGAT2 (diacylglycerol O-acyltransferase 2)
- LIPA (lipase A, lysosomal acid type)
- LIPC (lipase C, hepatic type)
- LIPE (lipase E, hormone sensitive type)
- LIPF (lipase F, gastric type)
- LIPG (lipase G, endothelial type)
- LPL (lipoprotein lipase)
- MGLL (monoglyceride lipase)
- MOGAT1 (monoacylglycerol O-acyltransferase 1)
- MOGAT2 (monoacylglycerol O-acyltransferase 2)
- MOGAT3 (monoacylglycerol O-acyltransferase 3)
- MTTP (microsomal triglyceride transfer protein)
- P4HB (prolyl 4-hydroxylase subunit beta)
- PLB1 (phospholipase B1)
- PNLIP (pancreatic lipase)
- PNLIPRP1 (pancreatic lipase related protein 1)
- PNLIPRP2 (pancreatic lipase related protein 2 (gene/pseudogene))
- PNPLA3 (patatin like domain 3, 1-acylglycerol-3-phosphate O-acyltransferase)
- PNPLA4 (patatin like domain 4, phospholipase and triacylglycerol lipase)
- SLC27A1 (solute carrier family 27 member 1)

Link: http://www.hmdb.ca/metabolites/HMDB49566
